Lymphoblastoid BTO:0000773 X126.126 HM68.GM12878
Homo sapiens, Enrichr library ProteomicsDB 2020

Set type: proteins with high abundance in a cell line or tissue by mass spectrometry
Resource: https://www.proteomicsdb.org/

Genes (138):
- PDHA1 (pyruvate dehydrogenase E1 subunit alpha 1)
- TIAL1 (TIA1 cytotoxic granule associated RNA binding protein like 1)
- NAT1 (N-acetyltransferase 1)
- POLI (DNA polymerase iota)
- GBE1 (1,4-alpha-glucan branching enzyme 1)
- UBE2J2 (ubiquitin conjugating enzyme E2 J2)
- HVCN1 (hydrogen voltage gated channel 1)
- SNRPC (small nuclear ribonucleoprotein polypeptide C)
- CASZ1 (castor zinc finger 1)
- ARL6IP6 (ARF like GTPase 6 interacting protein 6)
- EPC1 (enhancer of polycomb 1)
- ARF3 (ARF GTPase 3)
- DNAJC17 (DnaJ heat shock protein family (Hsp40) member C17)
- RPL35A (ribosomal protein L35a)
- NDUFA3 (NADH:ubiquinone oxidoreductase subunit A3)
- IGLL5 (immunoglobulin lambda like polypeptide 5)
- RPUSD4 (RNA pseudouridine synthase D4)
- ADAT1 (adenosine deaminase tRNA specific 1)
- HLA-DRA (major histocompatibility complex, class II, DR alpha)
- TBX3 (T-box transcription factor 3)
- MANSC1 (MANSC domain containing 1)
- MT-ND5 (mitochondrially encoded NADH dehydrogenase 5)
- YBEY (ybeY metalloendoribonuclease)
- HCLS1 (hematopoietic cell-specific Lyn substrate 1)
- NHP2 (NHP2 ribonucleoprotein)
- VDAC3 (voltage dependent anion channel 3)
- RAB1A (RAB1A, member RAS oncogene family)
- FBXO11 (F-box protein 11)
- MAP2K1 (mitogen-activated protein kinase kinase 1)
- TERF2 (telomeric repeat binding factor 2)
- NUDCD2 (NudC domain containing 2)
- TTC21B (tetratricopeptide repeat domain 21B)
- GRHPR (glyoxylate and hydroxypyruvate reductase)
- COPZ1 (coat protein complex I subunit zeta 1)
- PGGT1B (protein geranylgeranyltransferase type I subunit beta)
- CD40 (CD40 molecule)
- BARD1 (BRCA1 associated RING domain 1)
- TNRC18 (trinucleotide repeat containing 18)
- ACTR2 (actin related protein 2)
- CBFA2T2 (CBFA2/RUNX1 partner transcriptional co-repressor 2)
- TRERF1 (transcriptional regulating factor 1)
- WIPI2 (WD repeat domain, phosphoinositide interacting 2)
- RBM39 (RNA binding motif protein 39)
- NT5DC4 (5'-nucleotidase domain containing 4)
- PLXNA2 (plexin A2)
- FCER1G (Fc epsilon receptor Ig)
- NDEL1 (nudE neurodevelopment protein 1 like 1)
- SRP54 (signal recognition particle 54)
- ZNHIT2 (zinc finger HIT-type containing 2)
- CRYZ (crystallin zeta)
- ARPC2 (actin related protein 2/3 complex subunit 2)
- GBP1 (guanylate binding protein 1)
- LYST (lysosomal trafficking regulator)
- TNRC6C (trinucleotide repeat containing adaptor 6C)
- MT-ATP8 (mitochondrially encoded ATP synthase 8)
- FAS (Fas cell surface death receptor)
- ZBTB2 (zinc finger and BTB domain containing 2)
- PHPT1 (phosphohistidine phosphatase 1)
- PSMB8 (proteasome 20S subunit beta 8)
- RFTN1 (raftlin, lipid raft linker 1)
- COMMD10 (COMM domain containing 10)
- TIFA (TRAF interacting protein with forkhead associated domain)
- PHF12 (PHD finger protein 12)
- NDUFC1 (NADH:ubiquinone oxidoreductase subunit C1)
- ITGB8 (integrin subunit beta 8)
- BCOR (BCL6 corepressor)
- SEMA7A (semaphorin 7A (JohnMiltonHagen blood group))
- SAFB (scaffold attachment factor B)
- RNF115 (ring finger protein 115)
- IGHA1 (immunoglobulin heavy constant alpha 1)
- PLCG2 (phospholipase C gamma 2)
- FCER2 (Fc epsilon receptor II)
- SLC2A6 (solute carrier family 2 member 6)
- PSMA4 (proteasome 20S subunit alpha 4)
- RPL37A (ribosomal protein L37a)
- GTF2IRD1 (GTF2I repeat domain containing 1)
- ARHGAP39 (Rho GTPase activating protein 39)
- JCHAIN (joining chain of multimeric IgA and IgM)
- WARS1 (tryptophanyl-tRNA synthetase 1)
- SREBF2 (sterol regulatory element binding transcription factor 2)
- ZFHX3 (zinc finger homeobox 3)
- TM7SF3 (transmembrane 7 superfamily member 3)
- LSM2 (LSM2 homolog, U6 small nuclear RNA and mRNA degradation associated)
- EVI5 (ecotropic viral integration site 5)
- KDM6A (lysine demethylase 6A)
- SNX14 (sorting nexin 14)
- SIK2 (salt inducible kinase 2)
- PHF21A (PHD finger protein 21A)
- TAPBP (TAP binding protein)
- REST (RE1 silencing transcription factor)
- LSP1 (lymphocyte specific protein 1)
- NOLC1 (nucleolar and coiled-body phosphoprotein 1)
- CNOT8 (CCR4-NOT transcription complex subunit 8)
- EEFSEC (eukaryotic elongation factor, selenocysteine-tRNA specific)
- BLVRA (biliverdin reductase A)
- FNBP1 (formin binding protein 1)
- USP40 (ubiquitin specific peptidase 40)
- IFI16 (interferon gamma inducible protein 16)
- NUDT12 (nudix hydrolase 12)
- ARC (activity regulated cytoskeleton associated protein)
- OXCT1 (3-oxoacid CoA-transferase 1)
- FAAP100 (FA core complex associated protein 100)
- MAPK9 (mitogen-activated protein kinase 9)
- STARD13 (StAR related lipid transfer domain containing 13)
- UFC1 (ubiquitin-fold modifier conjugating enzyme 1)
- TREX1 (three prime repair exonuclease 1)
- SLAMF7 (SLAM family member 7)
- MAPK8 (mitogen-activated protein kinase 8)
- PPIE (peptidylprolyl isomerase E)
- VTA1 (vesicle trafficking 1)
- DESI1 (desumoylating isopeptidase 1)
- RGL2 (ral guanine nucleotide dissociation stimulator like 2)
- AP3M1 (adaptor related protein complex 3 subunit mu 1)
- RTN1 (reticulon 1)
- FEN1 (flap structure-specific endonuclease 1)
- GSTM1 (glutathione S-transferase mu 1)
- CRYM (crystallin mu)
- IGHG1 (immunoglobulin heavy constant gamma 1 (G1m marker))
- LARP6 (La ribonucleoprotein 6, translational regulator)
- ACAA1 (acetyl-CoA acyltransferase 1)
- LMTK2 (lemur tail kinase 2)
- GPR15 (G protein-coupled receptor 15)
- EIF3H (eukaryotic translation initiation factor 3 subunit H)
- LATS1 (large tumor suppressor kinase 1)
- SENP6 (SUMO specific peptidase 6)
- HSF1 (heat shock transcription factor 1)
- CIZ1 (CDKN1A interacting zinc finger protein 1)
- AHDC1 (AT-hook DNA binding motif containing 1)
- CASC3 (CASC3 exon junction complex subunit)
- CHMP4A (charged multivesicular body protein 4A)
- KHNYN (KH and NYN domain containing)
- BCL7B (BAF chromatin remodeling complex subunit BCL7B)
- UBE2L6 (ubiquitin conjugating enzyme E2 L6)
- ABCE1 (ATP binding cassette subfamily E member 1)
- RHOA (ras homolog family member A)
- CSPP1 (centrosome and spindle pole associated protein 1)
- TPCN1 (two pore segment channel 1)
- GPSM3 (G protein signaling modulator 3)
